# ABCC6

Organism: Homo sapiens
Source: miEAA, miRTarBase mature

microRNAs (52):
hsa-miR-1275 hsa-miR-15a-5p hsa-miR-15b-5p hsa-miR-16-5p hsa-miR-195-5p hsa-miR-214-3p hsa-miR-3191-5p hsa-miR-326 hsa-miR-329-3p hsa-miR-330-5p hsa-miR-3619-5p hsa-miR-362-3p hsa-miR-3941 hsa-miR-424-5p hsa-miR-4299 hsa-miR-4434 hsa-miR-4447 hsa-miR-4456 hsa-miR-4472 hsa-miR-4516 hsa-miR-4525 hsa-miR-4531 hsa-miR-4665-5p hsa-miR-4723-5p hsa-miR-4739
hsa-miR-4773 hsa-miR-497-5p hsa-miR-5010-5p hsa-miR-518c-5p hsa-miR-541-3p hsa-miR-548q hsa-miR-5698 hsa-miR-5703 hsa-miR-603 hsa-miR-6081 hsa-miR-6165 hsa-miR-625-5p hsa-miR-654-5p hsa-miR-6764-3p hsa-miR-6769a-5p hsa-miR-6769b-5p hsa-miR-6824-3p hsa-miR-6825-5p hsa-miR-6838-5p hsa-miR-6870-5p hsa-miR-7106-5p hsa-miR-7111-5p hsa-miR-761 hsa-miR-765 hsa-miR-7978
hsa-miR-8485 hsa-miR-92a-2-5p
